GOBP_POSITIVE_REGULATION_OF_T_CELL_TOLERANCE_INDUCTION
Homo sapiens, MSigDB 2026.2.Hs, GO biological process

positive regulation of T cell tolerance induction

Exact source: GO:0002666

Members (5):
- LILRB2 (leukocyte immunoglobulin like receptor B2)
- HLA-G (major histocompatibility complex, class I, G)
- TGFBR2 (transforming growth factor beta receptor 2)
- LILRB4 (leukocyte immunoglobulin like receptor B4)
- NR5A2 (nuclear receptor subfamily 5 group A member 2)
